Organism: Homo sapiens
Source: DSigDB
Evidence: approved drug, ChEMBL activity

Targets (3):
- CYP3A4 (cytochrome P450 family 3 subfamily A member 4): Potency 5011.9 nM
- POLK (DNA polymerase kappa): Potency 31622.8 nM
- HSD17B10 (hydroxysteroid 17-beta dehydrogenase 10): Potency 25118.9 nM

Compound: ACRISORCIN
